HOXA11 (homeobox A11)
Homo sapiens, ChEA3 tissue library, lymphatic

Content: genes co-expressed with the factor in samples of this tissue

Co-expressed genes (300):
ANXA2P1, UCHL1, FKBP1A, POLR3G, POPDC3, QSOX1, NT5E, MYOF, EPHB2, RPSAP52, GBX2, PSMD4P1, IFNWP19, RP11-989E6.13, PRSS23, FJX1, PVR, IFNE, TFPI2, HMGA1, KCTD8, CLIC4, HRH1, RTN4, MTND6P3,
ADORA2B, CD109, APLP2, MCAM, CSE1L, TRAM2, NQO1, CCN2, COL13A1, ECE1, NES, FKBP1C, TNFSF18, PDPN, TMEM158, ASAP2, ZNF185, BNC1, PLXNA2, TCF15, GAL, NRSN2, FADS1, PODXL, GPX8,
RAI14, ANLN, NKAPL, MCIDAS, SPIRE1, MARCHF4, HMGA2, SH2D5, C14orf39, SERPINE1, APLN, PDGFB, TRIP13, VIM, MATN3, DUSP5P1, CEP55, ANO4, ANKRD13B, HOXB8, ROBO4, EHD4, E2F7, LRRIQ1, PFKP,
GAPDHP67, FTH1P23, PEAR1, RGS4, ESM1, ESX1, TFG, CACNG6, IFIT3, DDAH1, C8orf48, GRIN2D, BMAL2, TXNRD1, LRRC38, CKAP4, DLL3, DKK1, RP11-386G11.11, RGS20, TRIB3, MEIOB, EIF4EBP1, GCLM, MMP1,
LMNB2, ERCC2, PLCB3, IGF2BP2, RANP1, AL135787.1, EN2, PPME1, STC2, GIPC1, HOXB6, ENG, RP11-578F21.10, ANKRD33, RDX, STEAP1B, ARHGAP23, RP11-79P5.3, CCIN, TUBB6, HOXA2, RP11-443P15.2, ANXA2, CCBE1, PTX3,
TAF7L, LRRC8A, KIFBP, NOP56P1, ICMT, TPD52L2, ACOT7, WLS, HAPLN1, POPDC1, SPOCD1, CD59, PROCR, RAB3B, FTH1, IPO7, PPIAP9, TLCD3A, CALU, TSPAN15, EIF2S2, ESAM, AFAP1, IKBIP, SIX1,
C19orf81, EHD2, NEFH, USP18, KISS1, HS3ST5, PGF, CCDC70, VAMP3, ADGRL4, S100A3, SLC35E4, HES2, ANKRD63, TPM4, PXDN, KRT18P11, REXO2, LRP11, BTF3P10, ENKUR, CAPN2, SLC66A1LP, ZNRF2P1, XXBAC-BPG32J3.22,
S100A16, ITGA3, DHX33, PCDH1, UBTD1, MYEOV, SACK1D, NIBAN2, ULBP3, RP11-270L13.1, MALL, KRT8P49, IGF2BP3, CYTL1, FBLIM1, RGS17, EVC, RP11-324J13.1, LINC02693, RP11-80H5.5, SLC12A2, RAC3, AC009299.5, AC234582.2, PPP1R14B,
SLC7A11, TUBB2BP1, YBX1P10, TSLIG3A, PLAT, KIAA1549L, GPRIN1, CTD-3162L10.5, SHROOM2, PNMA2, THSD4, SPATS2L, IRX4, MCFD2, SQLE, NHLRC1, CCNYL1, CLDN11, LRFN4, SH3GL1, FRMD6, CTC-550B14.1, NPM1P12, ARSJ, ARHGEF28,
ITGB1, PLOD1, MARVELD1, HTR1D, BCAR1, PTPN14, ACTN4, CDH5, ADGRF5P2, NHSL1, HELZ2, HOXD1, KIF3C, PTPRF, NAV2, CTTN, RPL36AP10, RP5-1121H13.1, NAP1L4P3, SLC9A1, SCRN1, PEA15, GARS1, TMEM184B, CUL2,
SLC6A15, MEX3D, STRIP2, ULBP2, DAGLA, AGRN, SNX7, MCMBP, RIGI, NME2P1, SLC4A11, ALPK3, ANXA5, KRT80, DAG1, ADAM15, DKK3, VEPH1, RP11-760D2.7, ZDHHC13, PSMD2, CDC42BPB, NOMO1, FGF5, CAVIN1,
KRT8P18, LAMB1, DIRAS3, CDC42BPA, MSANTD3, NETO2, GNA11, EEF1A1P15, DLAT, VAT1, NACC1, ISG15, RCC2P6, ABCE1, MFN2, FKBP14, C19orf33, NT5DC2, RP11-566K11.2, IFIT1, APP, RAD21L1, TNPO1, RCN3, AJUBA
